PMC4008305-1755-8794-7-12-S2.xlsx-DM Loci List-Genes DMPK
Homo sapiens, Enrichr library Rummagene kinases

Study: PMC4008305
Set type: gene sets mined from supplementary tables of open-access papers
Resource: https://rummagene.com/

Genes (77):
ACAT2, AFDN, ALOX12, ATP11A, ATXN7L1, BARX2, BRDT, CACUL1, CARMIL1, CCDC154, CLYBL, COL18A1, COLEC11, DBH, DCC, DCHS2, DEGS2, DIP2B, DIPK1B, DYDC1, EEIG1, ERICH1, FAM20C, FARP1, FGFR2,
FHIT, FRMD4B, GZMK, HECW1, HLA-DQA1, HLA-DQA2, KALRN, KCNG2, KDM2B, LAMB1, LCLAT1, LRRC27, MT1X, MT2A, MUC5B, NID1, NMNAT3, NPHP4, NTPCR, OR52B4, OR5H1, OR5H15, OR5H2, OR5H8, OSBPL5,
PRDM16, PRKAR1B, PROZ, PTN, PTPN14, PYCR3, RAP1A, RBMS1, RBMS3, RIN3, RNF39, SLC47A1, SLC47A2, SMYD3, SPRED2, SRPK2, SULF2, SULT1C2, TAS1R3, TGFBR3, THSD4, TMEM165, TMEM72, TRIO, TRPS1,
VPS72, WWP2
